Organism: Homo sapiens
Source: Enrichr library PFOCR Pathways 2023
Set type: genes read from a pathway figure of a published paper
Resource: https://pfocr.wikipathways.org/

Genes (10):
APC, CDH1, GSK3B, IRS1, IRS2, MYC, PITX2, PTEN, SOCS3, TCF7L2

Gene list: PMC3931400 F3
Study: PMC3931400
